primary microcephaly
Caenorhabditis elegans, Alliance of Genome Resources disease annotations

A microcephaly characterized by microcephaly present at birth, where the brain is small but has normal architecture, and nonprogressive mental retardation.

Identifier: DOID:0070297
Parent terms: is a microcephaly
Child terms with annotated genes: autosomal dominant primary microcephaly (8); autosomal recessive primary microcephaly (13)
Evidence codes: IEA electronic annotation

Associated genes (2):
- citk-2 (Phorbol-ester/DAG-type domain-containing protein): implicated via orthology, IEA based on CIT (Hsa)
- ZC434.4 (Ribosomal RNA-processing protein 7 homolog): implicated via orthology, IEA based on rrp7a (Dre)

Further genes annotated to more specific terms (19):
dpy-28, wdfy-3, mua-6, hcp-6, aspm-1, wdr-62, bub-1, E03H4.8, cdk-4, ifd-1, alx-1, ifa-3, lem-4, lmn-1, ifc-1, ifb-2, dyci-1, copb-2, ifa-1
